# HOXD8 (homeobox D8)

Organism: Homo sapiens
Source: ChEA3 tissue library, prostate
Content: genes co-expressed with the factor in samples of this tissue

Co-expressed genes (300):
KRABD1, HOXD4, HOXD3, RPSAP18, RP11-136C24.3, ARHGEF33, HOXD1, ERICH2, IL36R, FNDC4, RPL36AP13, ESPNL, CCR3, ICOS, IL18R1, CMKLR2, CLEC4F, AC017083.2, CCRL2, TNFAIP6, PFN4, VIT, RP11-275I14.2, RP11-267J23.1, OR2L13,
KRT8P15, ZCWPW2, AC021016.7, SLC6A1, FAM124B, NRADDP, RPS15AP12, PDCD1, FCRLA, FAM194C, POMC, PJVK, GAPDHP20, CALCRL, CXCR2P1, OXER1, RPL5P10, RP11-290P14.2, UBE2FP1, CCR9, RFX8, FKBP7, ADGRF3, DNAJC19P5, GDI2P2,
PLB1, MAP3K19, MTND5P27, SPMIP3, MATN3, RP11-724O16.1, QPCT, LYG1, RPSAP12, IQCF1, IL18RAP, ADORA2BP1, ACVR1C, LIMS4, RP11-488L18.3, TANK, RP11-29H23.6, RP11-111H13.1, MTND3P17, NHLH1, ASPRV1, ZKSCAN7, CDKL4, CATSPERE, DYNLT3P2,
NDUFAF4P3, AC010150.1, RP11-27M5.1, OR2T8, C2orf66, RP11-195C7.3, SAP18P3, TRIM67, AC073069.2, AC098828.3, RPS21P1, GMCL1P2, FTOP1, RP11-341N2.5, ATP6V0E1P2, LEFTY1, RP11-815I22.1, HSD17B7P1, KRT18P52, KCNK2, TAF13P2, RPSAP16, GPR55, RP11-393M18.5, RP11-6C10.1,
AC074290.1, RP11-466F5.4, GCKR, AC018867.1, RP11-136C24.1, AC007559.1, AC008171.1, AC108032.1, GLULP6, PCED1CP, RP11-88L20.1, AC016717.1, UBBP2, RPS29P6, MYL6BP1, RP11-107G24.3, RP4-612B18.1, AC006011.4, RP4-775D17.1, SYN2, OR2M4, RP3-435K13.1, AC066692.3, CACNA1E, AC092162.2,
SLAMF6P1, MTND3P5, CLK1, AC068135.1, AC097359.2, RP11-466F5.9, OR2L5, MTCO1P54, LYZL4, NDUFA3P3, MTCO3P43, OR2L3, AC104306.1, NLRC4, AC083855.5, MCEE, GHC-210E9.2, SLC22A13, RP11-564A8.8, IL19, AC110754.3, RPL5P7, NECAP1P2, RPL23AP92, RP11-479F13.1,
SNRPFP4, SULT6B1, RP11-548N1.1, RP11-32P22.1, PTGES3P2, CTD-2342N23.2, AC114760.1, AC092664.1, AC013399.3, RP11-537E18.1, EEF1B2P7, AC017078.1, CFAP141, MTND4LP14, ECEL1P1, DPPA3P1, SETP9, MTND6P24, ASS1P2, RP11-694I15.7, FDPSP1, OSTCP2, CIMIP6, RP11-423F24.3, ENO1P1,
CTD-2272D18.2, NPM1P48, TMSB10P1, RP11-134C1.1, BTNL10P, OR2L9P, M1AP, RP11-562I5.1, AC093162.3, RP11-112J1.1, MTCO2P17, FKBP1B, SETP8, RBM44, AK2P2, MORN2, NONOP2, ABCG8, UQCRBP2, HNRNPA1P47, KB-1592A4.16, RPL34P6, RPL23AP60, ECEL1, RP11-466F5.3,
AC009303.3, MTCO3P17, DRC1, PPP2R2DP1, DMRTC2, KRT18P17, RP11-68I18.2, PGAM1P4, INKA1, LCE5A, AC005539.2, RP4-800M22.4, LYG2, CYS1, AC064836.3, MAP10, PMS1, UCN, UCN2, AC013267.1, XXCOS-LUCA11.5, TPMTP2, ZNF502, HYAL1, AC009336.19,
RP5-1087E8.2, RP5-926E3.1, OR2AK2, NRBF2P2, MIX23P3, ENTR1P2, RP11-311B14.1, OR7E28P, OR7E121P, AC068042.1, GPR62, C1orf54, FOXE3, HSD3BP2, MTCO2P16, RPS7P3, AGPS-DT, AC009477.7, SH2D1B, SULT1C2P2, CNRIP1, ALKAL2, COL5A2, RPL15P3, MTND5P18,
ORMDL1, OR2T32P, TTC32, OR2L1P, CTLA4, CRACDL, RP11-690I21.1, NHEJ1, NAA80, VSTM1, SLC22A14, RP11-586E1.1, TMEM81, SLC23A3, FAM228A, MTND5P24, AC094019.4, NMI, SCN5A, DAP3P1, OR2W3, NTSR2, HMGB1P3, AC079248.1, MTND5P8,
MTATP6P26, MTND5P30, MTATP6P16, SUSD5, SNX18P4, SEC13P1, CCR5, AC069154.4, FMO3, OR7E91P, COX6CP14, MTATP6P17, FCRL4, RP11-353H3.1, KLHL30, MTX2, CYCSP10, PDCL3P6, PP2D1, FUCA1P1, RP11-365O16.5, FO538757.2, RPL39P18, ARHGAP25, SLC25A12
